monocarboxylic acid metabolic process
Pseudomonas aeruginosa PAO1, Gene Ontology annotations

The chemical reactions and pathways involving monocarboxylic acids, any organic acid containing one carboxyl (COOH) group or anion (COO-).

Identifier: GO:0032787
Synonyms: monocarboxylate metabolic process; monocarboxylic acid metabolism
Parent terms: is a carboxylic acid metabolic process
Child terms with annotated genes: acetate metabolic process (3); lactate metabolic process (2); pyruvate metabolic process (16); fatty acid metabolic process (108); biotin metabolic process (12); glycolate metabolic process (3); salicylic acid metabolic process (3); pantothenate metabolic process (7); formate metabolic process (3); benzoate metabolic process (1); mandelate metabolic process (1); glucuronate metabolic process (1); shikimate metabolic process (3); 3,4-dihydroxybenzoate metabolic process (6); D-galacturonate metabolic process (1); glyoxylate metabolic process (7); monocarboxylic acid catabolic process (81); monocarboxylic acid biosynthetic process (75); 4-hydroxyphenylacetate metabolic process (2)
Aspect: biological process
Evidence codes: IEA electronic annotation

Genes annotated directly (3):
- PA1628 (3-hydroxyacyl-CoA dehydrogenase): involved in, IEA
- PA3590 (3-hydroxyacyl-CoA dehydrogenase): involved in, IEA
- PA5188 (3-hydroxyacyl-CoA dehydrogenase): involved in, IEA

Further genes annotated to more specific terms (188):
PA1169, PA4098, pcaH, gap, pchB, fabA, mdcD, PA4286, fabZ, accC, PA3417, bioA, PA0793, pvdL, plsX, bioB, pchF, aroE, eno, fabF1, PA3454, fabF2, PA1752, PA5184, PA3741,
PA2557, fahA, accA, PA1869, PA1821, gcl, PA2402, PA4122, fdnI, PA0494, PA4162, PA4128, PA4015, pqsC, acnA, PA1501, pchE, PA1598, PA4872, fabG, PA0666, pcaB, PA0132, pabC, PA5313,
PA1629, PA0503, mdlC, PA0730, bioF, PA1022, PA2346, prpB, PA0242, fabI, PA5400, fadD2, pgm, PA3427, pgk, PA0244, cdhA, PA4150, PA3302, atuD, PA2841, PA1023, PA5357, aroQ1, fabH,
hpaA, PA1400, PA1827, aceF, atuH, pcaR, ackA, glcB, lldD, PA2324, PA1500, PA4353, PA5436, PA0221, glcF, spuC, etfA, PA2815, PA4994, aroQ2, PA1748, rhlA, antB, PA2918, prpD,
acnB, PA5299, PA4995, PA1737, PA2871, PA0550, PA0745, PA3589, PA4636, pykA, pchA, prpC, PA3591, PA1240, glcD, PA5445, PA0879, PA4805, panC, hpcC, PA0449, PA5524, pqsD, panE, PA1631,
edd, accB, coaC, bioD, PA1018, pcaF, pobA, fadA, fadB, gcdH, glk, PA2767, fabB, fabD, PA4772, speA, xylY, PA4788, tesB, fdnH, PA0608, PA0214, pcaQ, PA1535, PA0493,
alg44, PA0794, PA5371, fda, accD, PA2550, PA3286, PA2950, lipA, PA2085, acpP, pgi, panB2, PA4041, PA1187, ambE, PA2347, PA5174, PA2325, fadD1, fdnG, pqsL, xylL, PA4148, pykF,
aceK, PA4435, PA0845, mdcC, PA2330, panD, PA3334, PA2940, aceA, tpiA, PA4980, PA5521, plsB
